Gene set: TG(18:1(11Z)/22:6(4Z,7Z,10Z,13Z,16Z,19Z)/22:5(4Z,7Z,10Z,13Z,16Z))
Species: Homo sapiens
Database: Harmonizome dataset HMDB Metabolites of Enzymes
Link: http://www.hmdb.ca/metabolites/HMDB49673
Set type: metabolite
Association: protein-metabolite associations by manual literature curation
Measurement: association by literature curation

Genes (34):
- MOGAT3 (monoacylglycerol O-acyltransferase 3)
- CPT1B (carnitine palmitoyltransferase 1B)
- APOA5 (apolipoprotein A5)
- CPT2 (carnitine palmitoyltransferase 2)
- LIPA (lipase A, lysosomal acid type)
- CEL (carboxyl ester lipase)
- APOC3 (apolipoprotein C3)
- PNLIP (pancreatic lipase)
- PNPLA3 (patatin like domain 3, 1-acylglycerol-3-phosphate O-acyltransferase)
- LIPF (lipase F, gastric type)
- DGAT1 (diacylglycerol O-acyltransferase 1)
- CPT1A (carnitine palmitoyltransferase 1A)
- APOB (apolipoprotein B)
- MGLL (monoglyceride lipase)
- LIPG (lipase G, endothelial type)
- P4HB (prolyl 4-hydroxylase subunit beta)
- CETP (cholesteryl ester transfer protein)
- LIPC (lipase C, hepatic type)
- PLB1 (phospholipase B1)
- CD36 (CD36 molecule (CD36 blood group))
- APOA1 (apolipoprotein A1)
- MOGAT1 (monoacylglycerol O-acyltransferase 1)
- LIPE (lipase E, hormone sensitive type)
- MTTP (microsomal triglyceride transfer protein)
- APOE (apolipoprotein E)
- CES1 (carboxylesterase 1)
- PNLIPRP2 (pancreatic lipase related protein 2 (gene/pseudogene))
- LPL (lipoprotein lipase)
- PNLIPRP1 (pancreatic lipase related protein 1)
- SLC27A1 (solute carrier family 27 member 1)
- APOA4 (apolipoprotein A4)
- MOGAT2 (monoacylglycerol O-acyltransferase 2)
- PNPLA4 (patatin like domain 4, phospholipase and triacylglycerol lipase)
- DGAT2 (diacylglycerol O-acyltransferase 2)
